Pattern recognition receptor NOD2 (NOD2)
Therapeutic Target Database, clinical trial target

Gene: NOD2
Synonyms: Nucleotidebinding oligomerization domaincontaining protein 2; Nucleotide-binding oligomerization domain-containing protein 2; Inflammatory bowel disease protein 1; IBD1; Caspase recruitment domaincontaining protein 15; Caspase recruitment domain-containing protein 15; CARD15
Function: Upon stimulation by muramyl dipeptide (MDP), a fragment of bacterial peptidoglycan, binds the proximal adapter receptor-interacting RIPK2, which recruits ubiquitin ligases as XIAP, BIRC2, BIRC3, INAVA and the LUBAC complex, triggering activation of MAP kinases and activation of NF-kappa-B signaling. This in turn leads to the transcriptional activation of hundreds of genes involved in immune response. Required for MDP-induced NLRP1-dependent CASP1 activation and IL1B release in macrophages. Component of an autophagy-mediated antibacterial pathway together with ATG16L1. Plays also a role in sensing single-stranded RNA (ssRNA) from viruses. Interacts with mitochondrial antiviral signaling/MAVS, leading to activation of interferon regulatory factor-3/IRF3 and expression of type I interferon. Involved in gastrointestinal immunity.

Drugs by highest clinical status
Phase 2: MIS-416 (modulator); SB-9200 (modulator)
Investigative: muramyl dipeptide (agonist)
